Ehlers-Danlos syndrome hypermobility type
Xenopus laevis, Alliance of Genome Resources disease annotations

An Ehlers-Danlos syndrome that is characterized by joint hyperextensibility without skeletal deformity.

Identifier: DOID:14757
Synonyms: Benign hypermobility syndrome; EDS3; EDS III; Ehlers-Danlos syndrome type 3; Ehlers-Danlos syndrome type III
Parent terms: is a Ehlers-Danlos syndrome
Evidence codes: IEA electronic annotation

Associated genes (2):
- col3a1.L (collagen, type III, alpha 1 (Ehlers-Danlos syndrome type IV, autosomal dominant) L homeolog): implicated via orthology, IEA based on COL3A1 (Hsa)
- col3a1.S (collagen, type III, alpha 1 (Ehlers-Danlos syndrome type IV, autosomal dominant) S homeolog): implicated via orthology, IEA based on COL3A1 (Hsa)
